# phytosphingosine biosynthetic process (GO:0071602)

Organism: Mus musculus
Source: miEAA, GO Annotations indirect mature

microRNAs (6):
- mmu-miR-9-5p
- mmu-miR-136-5p
- mmu-miR-3066-5p
- mmu-miR-362-5p
- mmu-miR-340-5p
- mmu-miR-380-5p
